Gene set: mmu-miR-3087
Species: Mus musculus
Database: Enrichr library TargetScan microRNA 2017
Set type: predicted targets of a microRNA
Resource: http://www.targetscan.org/

Genes (1881):
Aak1, Aar2, Abca1, Abca9, Abcb11, Abcc1, Abcc3, Abcd2, Abi2, Abl2, Ablim1, Abtb3, Acad8, Acap2, Acbd7, Acsf3, Acsl4, Acsl6, Acvr2a, Acvr2b, Adam22, Adamdec1, Adamts16, Adamts5, Adamts6,
Adarb1, Adcy6, Adcy9, Adcyap1r1, Add3, Adgrf3, Adgrl3, Adh5, Adipor2, Adra2b, Afap1l2, Aff2, Aff3, Agfg1, Ahcyl2, Aida, Akap13, Aknad1, Akt2, Akt3, Aldh1b1, Aldh1l2, Aldh7a1, Aldh9a1, Alg10,
Alpk3, Alyref, Amer1, Amph, Angel1, Angel2, Angpt1, Ank, Ank3, Ankib1, Ankra2, Ankrd12, Ankrd13a, Ankrd13c, Ankrd22, Ankrd33b, Ankrd40, Ankrd42, Ankrd44, Ankrd6, Anks1b, Ano3, Ano6, Anp32b, Antxr1,
Anxa5, Ap1g1, Apbb2, Apc, Hap1, Apln, Apmap, Apobec4, Apold1, Appbp2, Aqp3, Aqp4, Arap2, Arb2a, Arfgap2, Arfgef1, Arhgap19, Arhgap24, Arhgap32, Arhgap5, Arhgef11, Arhgef37, Arhgef6, Arhgef7, Arhgef9,
Arid1a, Arid5b, Ark2c, Arl13b, Arl14ep, ARL17A, Arl4c, Armc8, Arnt2, Arrb1, Arsj, Arvcf, Asap1, Asap3, Asb5, Astn1, Asxl1, Asxl2, Atad1, Atad2b, Atad5, Atg101, Atg4c, Atg9b, Atl2,
Atm, Atmin, Atp13a3, Atp1b4, Atp2b1, Atp5f1c, Atp5if1, Atp6v1b2, Atp6v1c1, Atp6v1e1, Atp7a, Atp8a1, Atxn1l, Atxn7l3, Atxn7l3b, Azi2, B3galt5, B3gnt2, B3gnt9, Bace2, BAGE, Barx2, Batf2, Bbs5, Bcat1,
Bcl2, Bcl2l11, Bcl2l15, Bcl6b, Bend2, Bend4, Bend6, Bend7, Bex3, Bicd2, Bivm, Bmpr1b, Bnc2, Bnip3l, Brca1, Brd2, Brd3, Brip1, Brwd1, Brwd3, Btla, C12ORF49, C14ORF39, C15ORF41, C15ORF53,
C15ORF56, C16ORF70, C16ORF72, C17ORF50, C18ORF54, C1ORF123, C1ORF141, C1ORF216, C1ql3, C1qtnf7, C20ORF194, C21ORF91, C2ORF68, C3ORF18, C3ORF38, C4ORF46, C5ORF15, C5ORF24, C5ORF30, C5ORF51, C6ORF89, C8ORF46, C9orf72, C9ORF78, Ca12,
Cab39l, Cacna1b, Cacna1c, Cacna1d, Cacna1e, Cacnb4, Calcb, Calcrl, Camk4, Camta1, Canx, CAPN14, Capn5, Capn7, Capn9, Capns1, Caprin1, Capza2, Ca3, Cask, Casp3, Casq2, Casr, Cav3, Cbll1,
Cbln2, Cbx1, Cbx5, Ccdc126, Ccdc134, Ccdc186, Ccdc25, Ccdc47, Ccdc71l, Ccdc85a, Ccer1, Ccn4, Ccnd2, Ccrl2, Ccser2, Cd109, Cd200r1, Cd226, Cd274, Cd28, Cd44, Cd59a, Cd84, Cd99l2, Cdc14a,
Cdc14b, Cdc42bpa, Cdc50b, Cdc7, Cdca2, Cdk14, Cdk17, Cdk19, Cdk6, Cdkl2, Cdon, Cdrt4, Cds1, Cds2, Ceacam1, Cebpa, Celf1, Celf2, Celf5, Celsr1, Cemip, Cenpf, Cenpu, Cep135, Cep19,
Cep350, Cep70, Cep85, Cerk, Cers3, Cers6, CES2, Cetn1, Cfap97, Cfl2, Cgnl1, Ch25h, Chchd2, Chd2, Chd6, Chd9, Chmp2b, Chmp5, CHRFAM7A, Chrna7, Chrna9, Chst15, Chsy1, Chsy3, Ciao1,
Cipc, Cldn1, Cldn18, Clgn, Clic4, Clic5, Clip3, CLLU1, Clmn, Clu, Cluh, Cmip, Cmpk1, Cnih3, Cnksr2, Cnksr3, Cnot4, Coil, Col12a1, Col19a1, Col22a1, Col26a1, Col4a4, Col6a6, Colec12,
Colgalt1, Colgalt2, Commd10, Commd2, Comt, Cops7b, Cox7a2l, Cpeb4, Cpne3, Cpne8, Cpped1, Cpsf3, Cpsf6, Cpt1c, Cramp1, Creb1, Creb5, Crebzf, Creg2, Crhbp, Crhr2, Crnkl1, Crppa, Crtam, Crtap,
Cs, Csad, Csmd2, Csnk1g1, Ctbp2, Ctnna3, Ctnnd1, Ctps1, Ctps2, Ctse, Cttnbp2nl, Cul3, Cxadr, Cxcl14, CXORF36, CXORF40A, Cyb5r2, Cybb, Cyp4v3, Cyp51, Cyria, D5Ertd579e, Dag1, DAZ1, DAZ2,
DAZ3, DAZ4, Dazl, Dbnl, Dbt, Dcaf12, Dcaf12l1, Dcaf5, Dcakd, DCANP1, Dck, Dclk1, Dcn, Dcp2, Dcph1, Dcun1d4, Dcun1d5, Dcx, Ddah1, Ddx17, Ddx3x, Ddx42, Ddx59, Ddx6, Degs1,
Dennd1b, Dennd5b, Desi1, Desi2, Dgkb, Dgkq, Dhh, Dicer1, Dido1, Dio2, Dip2a, Diras2, Dis3, Dixdc1, Dkk1, Dlc1, Dlg1, Dlg3, Dlgap2, Dlk1, Dmrta2, Dnah6, Dnajb14, Dnajb2, Dnajb8,
Dnajc12, Dnajc18, Dnajc28, Dock3, Dock5, Dock6, Dok6, Donson, Dph5, Dpp6, Dpy19l2, Dpy19l3, Dpy19l4, Dpyd, Drp2, Dpysl3, Dr1, Drosha, Dsel, Dtwd2, Dtx4, Dusp3, E2f3, Echdc2, Echdc3,
Edar, Edil3, Edn3, Eea1, Eeig2, Efcab14, Efemp2, Efnb2, Efr3a, Ehbp1, Ehf, Ehmt1, Eif2s2, Eif4a3, Eif4b, Eif5, Elf1, Elk4, Ell2, Elmo1, Elovl2, Emb, Eml1, Enah, Enam,
Enox2, Enpp1, Entpd1, Entpd4, Eomes, Hlf, Epb41l4b, Epb41l5, Epcam, Epg5, Epha3, Epha4, Epn2, Epop, Erbb4, Erc1, Ergic1, Eri1, Ermap, Esyt2, Etnk1, Ets1, Etv6, Exoc5, Exoc6,
Ezh2, F2r, Fads6, Faf2, FAM133A, Fam13b, Fam149b, Fam169a, Fam177a, Fam185a, Fam199x, Fam221b, Fam50b, Fam76b, Fam91a1, Fanci, Far1, Farsb, Fat2, Fat3, Faxc, Fbln7, Fbxl13, Fbxl20, Fbxl5,
Fbxo10, Fbxo22, Fbxo28, Fbxo32, Fbxo33, Fbxo41, Fbxw11, Fcho2, Fcrla, Fdcsp, Fech, Ferry3, Fga, Fgd5, Fgf2, Fgfr2, Fhdc1, Fhod1, Fibin, Fkbp14, Fkbp15, Fkbp5, Fktn, Fli1, Flt1,
Fmn1, Fmnl3, Fmo2, Fndc3a, Fnip1, Foxe3, Foxi1, Foxj2, Foxo1, Foxo3, Foxp2, Foxp4, Frmd3, Fry, Fryl, Fth1, Fubp3, FUT10, Fut4, Fut9, Fyttd1, Fzd4, Fzd9, G3bp2, G6pc2,
Gab1, Gab2, Gabpa, Gabra3, Gabra4, Gabra5, Galnt1, Galnt12, Galnt4, Galntl6, Gan, Ganab, Gart, Gba1, GBA3, Gcc1, Gch1, Gcnt1, Gdap1, Gdf11, Gen1, Gfpt1, Gid4, Git2, Gja1,
Glce, Glg1, Gli2, Glis2, Glud1, Glyat, Cycs, Gm50487, Gmcl1, Gmip, Gmnc, Gna12, Gnai1, Gnb1l, Gnb4, Gng2, Gnl1, Golga1, Golga3, Golt1b, Gorab, Gosr2, Gpam, Gpm6b, Gpr107,
Gpr26, Gpr83, Gpr88, Gpx8, Gramd1c, Gramd4, Grb10, Grb2, Grem1, Grem2, Gria1, Gria4, Grid2ip, Grik2, Grik3, Grin2a, Grin3a, Grk3, Grm3, Grm6, Grpr, Gsg1l, Gskip, Gtf3c4, Gtpbp10,
Gxylt1, H6pd, Hapln1, Haus2, Haus6, Hbegf, Hbs1l, Hc, Hcar1, Hccs, Hcn1, Hdac2, Hebp1, Heca, Hectd2, Hecw2, Heg1, Helz, Hemk1, Hepacam, Hes6, Heyl, HHLA2, Hif3a, Hint3,
Hipk2, Hipk4, Hivep2, Hltf, Hmgxb4, Hnrnpa3, Hnrnpf, Hnrnph1, Hnrnph3, Hnrnpul2, Hook3, Hormad2, Hoxa1, Hoxb13, Hoxc5, Hoxd9, Hps5, Hs6st3, Hsd17b12, Hsd3b1, Htatip2, Htr1f, Hus1b, Hycc2, Ica1l,
Icmt, Icos, Icosl, Id1, Ifngr1, Ift80, Igf1, Ikzf2, Il10ra, Il11, Il11ra1, Il17ra, Il20rb, Il27, Il6ra, Il6st, Ilf3, Ing5, Inpp5b, Insig1, Insr, Insyn2a, Ints6, Ipo8, Iqsec1,
Iqsec3, Irf1, Irf6, Irs1, Irs2, Irs4, Irx2, Isca1, Isy1, Itga10, Itgav, Itgb1, Itgb2, Itgb8, Itpr1, Itprip, Itsn1, Ivd, Ivns1abp, Jade1, Jade2, Jcad, Jmy, Jph1, Kat2b,
Kat6b, Kazn, Kbtbd6, Kbtbd8, Kcmf1, Kcna1, Kcna3, Kcna6, Kcna7, Kcnc1, Kcnd1, Kcnj2, Kcnk10, Kcnk2, Kcnma1, Kcnn3, Kcnq2, Kcnq3, Kctd15, Kctd18, Kdm1b, Kdm2a, Kdm5a, Khdrbs1, KIAA1147,
Kidins220, Kif21a, Kif24, Kif5c, Sco1, Klf12, Klf13, Klf9, Klhdc10, Klhdc8b, Klhl12, Klhl15, Klhl23, Klhl24, Klhl28, Klhl30, Klhl31, Kmo, Kmt2a, Kmt5c, Knstrn, Kpna3, Kpna4, Krt222, Krt6a,
Krt74, KRTAP13-2, Krtap4-2, Ksr2, L3mbtl1, Lamc2, Lamp2, Lamp5, Lamtor3, Laptm4b, Larp4, Lcor, Lcorl, Ldlrad3, Ldoc1, Lef1, Leo1, Leprot, Lepr, Letmd1, Lgsn, Lhfpl3, Lhx1, Lifr, Limk2,
Lin28a, Lin7c, LINC01565, Lmo4, Lmtk2, Lnpep, Lonrf2, Lpin2, Lrch1, Lrch2, Lrp1b, Lrrc8a, Lrrc8c, Lrrtm4, Lsamp, Lsm11, Luc7l, Ly75, Lynx1, Lypd6b, Lypla1, Lysmd4, Macc1, Maf, Mafg,
Mafk, Magi2, Malt1, Man1a, Man2a2, Map1b, Map3k13, Map3k21, Map9, Mapk1, Mapk14, Mapk4, Mapk6, Mapk7, Mapre1, Mapt, Marchf1, Marchf5, Marchf9, Marf1, Marveld1, Masp1, Mat1a, Matn1, Mbd1,
Mbd2, Mbd4, Mbl2, Mbnl3, Mboat2, Mbtps2, Mcoln3, Mdfic, Mdga1, Mdm4, Mecp2, Med12l, Med13, Med13l, Med14, Med21, Med22, Med26, Med31, Med9, Megf10, Megf6, Megf8, Megf9, Meioc,
Mep1a, Mettl15, Mettl16, Mettl8, Mfap3, Mfap3l, Mff, Mgarp, Mgat4a, Mib1, Mical2, Mical3, Mid2, Mier3, Mitf, Mkln1, Mlh3, Mllt10, Mlxip, Mmgt1, Mmp19, Mn1, Mob3b, Mon2, Morn4,
Mphosph8, Mpl, Mpped2, Mprip, Mrfap1, MRFAP1L1, Mrm1, Mrpl20, Mrpl22, Mrps11, Mrps14, Mrtfb, Mstn, Mtch2, Mtdh, Mtf1, Mtfp1, Mtfr1l, Mtmr2, Mtmr3, Mtmr7, Mtmr9, Mtor, Mturn, Mtx3,
Mvb12b, Myct1, Myef2, Mylk, Mylk4, Myo16, Myo1d, Myo3a, Myo5c, Myo6, Myorg, Myot, Myoz2, Myoz3, Mypn, Myrf, Mysm1, Myt1l, Mzt1, N4bp3, Naa38, Naa50, Nabp1, Nalcn, Nap1l1,
Nap1l2, Napepld, Napg, Nav1, Nbea, Ncoa4, Ncor1, Ncor2, Ndfip2, Ndor1, Ndst1, Ndufa10, Ndufaf4, Ndufs6, Nedd1, Nedd4, Nedd9, Nefl, Nek7, Nek9, Nelfa, Neto1, Neurl1b, Neurod1, Nf1,
Nf2, Nfasc, Nfat5, Nfatc3, Nfatc4, Nfib, Nfrkb, Nfyb, Nhlrc3, Nin, Nipa1, Nipa2, Nkain1, Nkain4, Nkiras2, Nkx3-1, Noazfp, Nod2, Nos3, Notch2, Notch3, Nox1, Nox4, Npas4, Npat,
Nploc4, Npnt, Cnp, Nptx1, Nr1i2, Nr2c1, Nr2c2, Nr2f2, Nr3c2, Nr4a3, Nras, Nrcam, Nrg1, Hrg, Nrk, Nrxn3, Nsd1, Nsd2, Nsmce3, Nsrp1, Nsun4, Nt5c2, Nt5c3, Nuak1, Nucks1, Nudt11,
Nudt4, Nuf2, Nufip1, Numb, Nxph2, Ocln, Oga, Ogn, Oit3, Olr1, Onecut2, Opn5, OR11A1, Orai3, Osbpl5, Osbpl6, Osgin2, Otogl, Otor, Otud3, Otulin, Otx1, Oxct1, P2ry12, P2ry2,
Pabpc4l, Pacrg, Padi2, Pafah1b1, Pafah1b2, Pafah2, Paip1, Paip2b, Pak2, Pak5, Pakap, Pappa, Pard6g, Parm1, Parp14, Parp8, Pate2, Patz1, Pax3, Paxbp1, Pbrm1, Pcbd2, Pcbp2, Pcdh17, Pcdh20,
Pcdhb3, Pcdhb4, Pcdhga1, Pcdhga10, Pcdhga11, Pcdhga12, Pcdhga2, Pcdhga3, Pcdhga4, Pcdhga5, Pcdhga6, Pcdhga7, Pcdhga8, Pcdhga9, Pcdhgb1, Pcdhgb2, PCDHGB3, Pcdhgb4, Pcdhgb5, Pcdhgb6, Pcdhgb7, Pcdhgc3, Pcdhgc4, Pcdhgc5, Pcgf5,
Pcsk1, Pcsk6, Pcsk7, Pcyox1, Pdcd6ip, Pde10a, Pde11a, Pde4dip, Pde6h, Pde7b, Pdgfd, Pdgfra, Pdha2, Pdik1l, Pdk1, Pdk4, Pdlim5, Pds5b, Pdyn, Pdzd11, Peg10, Pex13, Pex5l, Pfas, Pfkfb2,
Pgap1, Pgm2l1, Pgrmc1, Phactr2, Phc3, Phf21a, Phip, Phlda1, Phyhipl, Picalm, Pigh, Pigk, Pih1d2, Pik3c2a, Pik3r1, Pik3r3, Pink1, Pitpna, Pitpnm3, Pkdcc, Pkhd1, Pkhd1l1, Pkib, Pkp1, Pla2g4e,
Plaat5, Plac8, Plag1, Plagl1, Plcd1, Plce1, Plekhb1, Plekhb2, Plekhg4, Plekhm3, Plppr2, Pls1, Plxna2, Plxna4, Pnkd, Pnma2, Pnma8a, Pnpla8, POC1B-GALNT4, Podxl, Pof1b, Pold3, Pold4, Poldip3, Pole3,
Polr2d, Polr2j, Polr3g, Postn, Pou2f1, Pou6f1, Ppargc1b, Ppcdc, Pphln1, Ppig, Ppil1, Ppm1a, Ppm1f, Ppm1l, Ppp1r3c, Ppp2ca, Ppp2r1b, Ppp3r2, Ppp4r3b, Ppp6c, Pptc7, Prdm10, Prdm16, Preb, Prg4,
Prickle2, Prkaa2, Prkca, Prkci, Prkcq, Prkd3, Prlr, Prmt6, Prpf40a, Prph2, Prps1, Prps2, Prpsap2, Prr14l, Prr18, Prr29, Prrt3, Psat1, Psma5, Ptar1, Ptbp3, Ptdss1, Ptgis, Ptgr3, Pth2r,
Ptk2b, Ptp4a1, Ptpn1, Ptpn12, Ptpn14, Ptpn21, Ptprb, Ptpro, Ptprt, Ptprz1, Pum2, Pus7l, Qki, Qser1, Qsox1, Rab10, Rab11a, Rab11fip2, Rab22a, Rab27a, Rab27b, Rab31, Rab33b, Rabep1, Rabgef1,
Rabl3, Rac1, Rad18, Rad51b, Rad51c, Rad54b, Ralgapb, Ralgps1, Ralgps2, Ranbp10, Ranbp2, Rap1gds1, Rap2b, Rapgef5, Rapgef6, Raph1, Rassf10, Rassf3, Rassf6, Rb1, Rbak, Rbbp6, Rbbp9, Rbks, RBM23,
Rbm25, Rbm33, Rbm39, Rbm8a, Rc3h1, Dsc1, Reep1, Reep5, Reg4, Retreg1, Rfx7, Rfxap, Rgs5, Rhod, Rhoj, Rhou, Rhpn2, Ric1, Rictor, Rimkla, Rimklb, Rims3, Rlim, Rmp64, Rnase4,
Rnasel, Rnf111, Rnf125, Rnf138, Rnf144a, Rnf170, Rnf2, Rnf217, Rnf38, Rnf6, Rnf7, Rnf8, Rngtt, Rock1, Rorb, Rpa1, Rpap3, Rpe, Rph3al, Rpp25l, Rpp30, Rprd1a, Rps19bp1, Rps6ka6, Rrbp1,
Rrh, Rrp15, Rs1, Rsbn1, Rtkn2, Rtl5, Rtn3, Rtp1, Rufy2, Rundc1, Runx1, Runx2, Rybp, S100pbp, Sack1a, Samd5, Sapcd2, Sar1b, Sash3, Sbno1, Sbspon, Sc5d, Scaf11, Scai, Scamp1,
Scand1, Scarf1, Scd1, Scoc, Scrn1, Scube2, Sdc4, Sdhd, Sdk1, Sdk2, Sec22a, Sec23a, Sec61a2, Sec62, Secisbp2l, Sel1l, Selenoi, Selenot, Sema3b, Sema3d, Sema4d, Sema6d, Senp6, Sepsecs, Septin2,
Septin8, Serf2, Serpina7, Serpinb11, Sertm1, Sestd1, Setbp1, Setd7, Sez6l, Sfrp2, Sp5, Sgcb, Sgcd, Sgk2, Sgpl1, Sgpp1, Sgsh, Sgsm2, Sh3bgrl2, Sh3glb1, Sh3pxd2a, Shank2, Shc3, Shisa9, Shtn1,
Siah3, Sim1, Sim2, Sir2l1, Sirpa, Six1, Six4, Slain2, Slc10a3, Slc11a2, Slc12a2, Slc12a6, Slc16a6, Slc16a9, Slc17a2, Slc18a2, Slc20a2, Slc23a1, Slc24a1, Slc24a2, Slc24a4, Slc25a14, Gda, Slc25a21, Slc25a30,
Slc25a4, Slc25a53, Slc26a4, Slc35a2, Slc35a5, SLC35E2B, Slc39a6, Slc39a8, Slc41a2, Slc48a1, Slc4a4, Slc5a12, Slc5a3, Slc5a7, Slc6a17, Slc6a19, Slc7a11, Slc7a14, Slc7a6, Slc8a1, Slc8b1, Slc9a1, Slc9a6, Slco5a1, Slit1,
Slit3, Slitrk1, Slitrk2, Slitrk4, Slitrk6, Slk, Slmap, Smad2, Smad4, Smarca2, Smarcad1, Smc1a, Smg1, Smim12, Smim8, Sms, Smyd1, Snapc1, SNHG28, Snph, Snrpa, Sntb1, Snx1, Snx10, Snx11,
Snx16, Snx18, Snx24, Snx27, Snx31, Snx4, Soat1, Socs3, Socs4, Socs6, Sorbs1, Sorbs2, Sorl1, Sort1, Sos1, Sost, Sox11, Sox4, Sox6, Sp4, Spast, Spata18, Spata6, Spg11, Spn,
Spock1, Spopl, Spred1, Spred2, Sprr3, Spry3, Spry4, Sptlc2, Sptlc3, Srd5a3, Add1, Srek1ip1, Srl, Srp19, Srpx2, Srrm2, Srrm4, Srsf6, Ssh1, Sstr2, SSX2, SSX2B, St6galnac5, St7l, St8sia1,
St8sia3, Stard3nl, Stat6, Stim2, Stk16, Stk24, Stk26, Stk38l, Stn1, Ston1, Strap, Strn, Stx12, Stxbp1, Stxbp5, Sub1, Suco, Sulf1, Surf4, Suv39h1, Sv2b, Svep1, Svil, Svip, Svopl,
Synj1, Synj2bp, Synpo2, Synpo2l, Syp, Syt1, Syt14, Syt6, Sytl5, Tab3, Tal1, Tardbp, Tars3, Tbc1d12, Tbc1d22b, Tbc1d24, Tbc1d2b, Tbc1d30, Tbc1d9b, Tbl1x, Tbl1xr1, Tbp, Tbrg1, Tbx18, Tbx5,
Tceanc2, Tcerg1l, Tcf7l2, Tctn3, Tef, Tenm4, Tent5a, Terb2, Tet1, Tet2, Tex13b, Tfap2b, Tfrc, Tgfa, Tgfb2, Tgfbr1, Tgfbr3, Tgoln2, Thap2, Thsd7a, Thtpa, Tial1, Tigar, Timeless, Timm10b,
Timm17a, Tjp2, Tktl1, Tktl2, Tlcd3b, Tlcd4, Tln2, Tlr8, Tm9sf3, Tmed6, Tmed7, Tmem128, Tmem164, Tmem167, Tmem169, Tmem182, Tmem183a, Tmem184b, Tmem231, Tmem245, Tmem248, Tmem252, Tmem33, Tmem41b, Tmem44,
Tmem64, Tmem86a, Tmem87a, Tmem87b, Tmem9b, Tmprss11b, Tmprss13, Tmtc1, Tmtc3, Tnfrsf19, Tnfrsf1b, Tnfrsf21, Tnfsf13b, Tnfsf8, Tnks, Tnks2, Tnpo1, Tnrc6b, Tomm20, Tor1aip2, Tox3, Lcp1, TP53BP2, Tpd52, Tph1,
Tph2, Tpmt, Tpp2, Tppp, Tprg1, Traf6, Trak1, Trak2, Trappc2, Trdmt1, Trdn, Trhde, Trib3, Trim13, Trim2, Trim25, Trim35, Trim44, Trim58, Trp53i11, Trp53inp1, Trp53inp2, Trp73, Trpc6, Trpm3,
Trps1, Tshz2, Tsn, Tspan2, Tspan6, Tspyl1, Tspyl4, Ttc28, Ttc3, Ttc33, Ttc7b, Ttpal, Tubal3, Tubb1, Tusc3, Tvp23b, TVP23C, TVP23C-CDRT4, Txn2, Txndc9, U2surp, Uba3, Uba6, Ube2a, Ube2d3,
Ube2g1, Ube2g2, Ube2h, Ube2r2, Ube3c, Ubiad1, Ubn1, Ubn2, Ubox5, Ubqln1, Ubr1, Ubxn4, Ubxn7, Ubxn8, Uck2, Ufl1, Ufsp2, Uhmk1, Unc80, Uqcrh, Urgcp, Uri1, Usp13, Usp24, Usp31,
Usp37, Usp45, Usp46, Usp53, Ust, Vapb, Vash2, Vav3, Vcp, Vegfd, Vgll3, Vhl, Vipr1, Vma21, Vma22, Vopp1, Vpreb3, Vps13a, Vps13b, Vps13c, Vps26c, Vps39, Vps41, Vsx2, Vtcn1,
Wac, Wbp11, Wbp1l, Wbp2nl, Wdr26, Wdr33, Wdr37, Wdr48, Wdr5, Wdr59, Wdr7, Wdr72, Wdr82, Wfdc6b, Wif1, Wipf2, Wls, Wnt6, Wtap, Xkr9, Xkrx, Xylt1, Yaf2, Yap1, Yes1,
Yipf6, Yod1, Ypel2, Ythdf1, Ythdf3, Ywhag, Ywhaz, Zbtb11, Zbtb18, Zbtb24, Zbtb26, Zbtb34, Zbtb39, Zbtb4, Zbtb40, Zbtb44, Zbtb6, Zbtb8b, Zc3h12c, Zc3h13, Zcchc24, Zcchc8, Zdhhc13, Zdhhc15, Zdhhc20,
Zdhhc21, Zdhhc8, Zfand5, Zfat, Zfp12, Zfp128, Zfp143, Zfp148, Zfp217, Zfp24, Zfp3, Zfp319, Zfp322a, Zfp445, Zfp507, Zfp518b, Zfp536, Zfp579, Zfp629, Zfp652, Zfp654, Zfp691, Zfp704, Zfp768, Zfp91,
Zfpm2, Zic1, Zic4, Zkscan2, Zkscan7, Zmat2, Zmym2, ZNF154, ZNF197, ZNF286A, ZNF286B, ZNF292, ZNF384, ZNF449, ZNF471, ZNF483, ZNF572, ZNF790, ZNF831, Zpld1, Zpr1, Zscan2, Zscan25, Zscan29, Zscan30,
ZSCAN31, Zwilch, Zxda, Zxdb, Zzef1
